Organism: Mus musculus
Source: TFLink, small-scale evidence

Targets (3):
- Fam89b (family with sequence similarity 89, member B): inferred by curator [TRRUST]; PMID 12554659, 29087512
- Mt1 (metallothionein 1): inferred by curator [TRRUST]; PMID 29087512, 18230604
- Adam8 (a disintegrin and metallopeptidase domain 8): inferred by curator [TRRUST]; PMID 29087512, 18287572

Transcription factor: Nf1 (neurofibromin 1)
